regulation of vascular associated smooth muscle contraction
Macaca mulatta, Gene Ontology annotations

Any process that increases the frequency, rate or extent of vascular smooth muscle contraction.

Identifier: GO:0003056
Synonyms: regulation of vascular smooth muscle contraction
Parent terms: is a regulation of smooth muscle contraction; is a regulation of vasoconstriction
Regulates: regulates vascular associated smooth muscle contraction
Child terms with annotated genes: negative regulation of vascular associated smooth muscle contraction (2); positive regulation of vascular associated smooth muscle contraction (2); regulation of artery smooth muscle contraction (1)
Aspect: biological process
Evidence codes: IEA electronic annotation

Genes annotated directly (2):
- ATP2B1 (ATPase plasma membrane Ca2+ transporting 1): involved in, IEA
- ZDHHC21 (zinc finger DHHC-type palmitoyltransferase 21): involved in, IEA

Further genes annotated to more specific terms (5):
- DOCK5 (dedicator of cytokinesis 5)
- CALHM5 (calcium homeostasis modulator family member 5)
- OXGR1 (oxoglutarate receptor 1)
- DOCK4 (dedicator of cytokinesis 4)
- UTS2R (urotensin 2 receptor)
